# GUCY2F (guanylate cyclase 2F, retinal)

Organism: Homo sapiens
Source: KEA3, prePPI library
Content: binding partners predicted by PrePPI

Interacting proteins (265):
GIPR, MAP3K19, GABBR1, PSKH2, LMTK1, CCNA2, CCNE1, GNAL, RPS6KA4, SIK1, PDE11A, PRKCQ, MAST1, GNG7, MAP3K2, TLK2, BMX, GRIK3, CCNB3, GUCY1A2, TNK2, GRM5, TRIO, APOE, IKBKE,
HTR2B, ADCY1, ADCY2, LIMK1, PLK1, USH2A, FGFR2, STK31, PDE1B, PFAS, CDC42BPA, MAP3K9, TTBK2, ADCY4, MYLK, INSRR, MAST4, PDE6C, PDE6A, MAP3K4, JAK3, NOS3, GALR3, PAK2, EPHB2,
AGAP1, GUCY2C, ITK, BBS1, PAK3, ACVRL1, RDH8, MARK4, LMTK2, GLRA1, MAPK15, GNAT2, PRKCE, GNAS, RPS6KA6, TSSK4, PRKAR1B, DDR2, RORA, CDKL2, ADNP, TSSK6, USH1G, PDPK1, PTK2B,
AGAP2, NTRK3, HCK, LYN, NR2E3, MAP3K10, PDE5A, PNCK, RET, ERN2, EPHA4, NPPB, RIPK3, DNPH1, DAPK1, GUCY1B2, VSX2, CCND1, MUSK, JAK1, MINK1, GRK7, MAST2, STKLD1, ADCY9,
FGR, GUCY1A1, PHKG2, PRKCA, KCNV2, SPEG, YES1, WHRN, MYLK2, ROCK1, ADCY5, EPHA8, EGFR, DRD4, NRK, NEK8, PDE6B, GUCY2D, TBCK, CACNA2D4, CCNB1, GNAT1, CRYAA, WNK2, KALRN,
ERN1, CNGB1, MERTK, CAMK1D, ACAP2, ADCY10, CCNI2, TSSK2, VSX1, ROR2, GRK5, CAMKK1, RPS6KL1, ERBB3, GRM7, NTRK1, EPHA1, IMPG2, MAP3K12, PAK5, HIPK3, CRX, PAICS, CNGB3, MYO3A,
RDH10, DCLK2, AQP1, NEK10, GRM4, HTR2C, CCNF, PTK6, MAP3K6, CDC42BPB, ADCY7, GUCA1B, ACAP1, GNAZ, KDM6B, FASLG, LTK, BLK, GRIK2, UHMK1, PLK5, DAPK3, ROCK2, GSK3B, CCNG1,
PRKCZ, GRM2, PRKCG, GRB2, ADCY6, GRK1, CSNK1E, NTRK2, DCLK3, PAK1, PDGFRA, BRSK2, SRMS, CAMKK2, CDC42BPG, TAS1R3, LCK, DCLK1, MYO3B, OPRM1, CCNO, EPHB1, MOS, PLS3, AKT3,
TTBK1, NPPA, HIPK4, MARK2, NHERF4, AMHR2, PRKG2, OPRD1, ROS1, NPPC, PRKAR2B, PPP1R27, GUCY1B1, ADCY8, USH1C, GRM6, RAF1, GRIK5, ACVR1B, AKT1, MAP4K1, PRKACG, STK32C, NPR1, AIPL1,
TNNI3K, MAPK4, POU6F2, ULK1, GPR78, FYN, BRSK1, CDK2, DAPK2, PRKCD, OBSCN, TNK1, PPEF2, IMPG1, PRKD1, CCNP, NPR2, BRAF, ADCY3, CIT, GABBR2, CDK5R1, CAP2, RBP3, GRK4,
CDKL1, GRM8, NEK4, CRYBB1, GRM3, SRC, CAMKV, PHKG1, GUCY2F, POMK, EPHA5, CDK5R2, CHRNB2, CAMK2A, MARK3
